intraciliary retrograde transport
Bos taurus, Gene Ontology annotations

The directed movement of large protein complexes along microtubules from the tip of a cilium (also called flagellum) toward the cell body, mediated by motor proteins.

Identifier: GO:0035721
Synonyms: intraflagellar retrograde transport
Parent terms: is a intraciliary transport
Aspect: biological process
Evidence codes: IBA biological aspect of ancestor; IEA electronic annotation; ISS sequence or structural similarity

Genes annotated directly (10):
- DYNC2I1 (dynein 2 intermediate chain 1): involved in, IEA
- DYNC2I2 (dynein 2 intermediate chain 2): involved in, IEA
- DYNC2LI1 (dynein cytoplasmic 2 light intermediate chain 1): involved in, IEA; IBA
- DYNLL1 (dynein light chain LC8-type 1): involved in, IBA
- DYNLT2B (dynein light chain Tctex-type 2B): involved in, ISS
- GRK2 (G protein-coupled receptor kinase 2): involved in, IEA
- IFT140 (intraflagellar transport 140): involved in, IBA; IEA
- IFT43 (intraflagellar transport 43): involved in, IEA; ISS; IBA
- WDR19 (WD repeat domain 19): involved in, IEA; IBA
- WDR35 (WD repeat domain 35): involved in, IBA; IEA
